# PMC4102598-ppat.1004274.s014.xlsx-Up- Or Down-regulated Gene IDs-Unnamed 13

Organism: Homo sapiens
Source: Enrichr library Rummagene signatures
Set type: gene sets mined from supplementary tables of open-access papers
Resource: https://rummagene.com/

Labelled up (87):
- DDAH2 (DDAH family member 2, ADMA-independent)
- SAA2 (serum amyloid A2)
- S100A4 (S100 calcium binding protein A4)
- ALKBH7 (alkB homolog 7, RNA demethylase)
- ATF4 (activating transcription factor 4)
- ISG15 (ISG15 ubiquitin like modifier)
- PLIN2 (perilipin 2)
- FDFT1 (farnesyl-diphosphate farnesyltransferase 1)
- ANPEP (alanyl aminopeptidase, membrane)
- QPRT (quinolinate phosphoribosyltransferase)
- PTMS (parathymosin)
- PNRC1 (proline rich nuclear receptor coactivator 1)
- NDUFA3 (NADH:ubiquinone oxidoreductase subunit A3)
- SCD (stearoyl-CoA desaturase)
- ZC3HAV1 (zinc finger CCCH-type containing, antiviral 1)
- DAPK1 (death associated protein kinase 1)
- IFIT1 (interferon induced protein with tetratricopeptide repeats 1)
- UBE2L6 (ubiquitin conjugating enzyme E2 L6)
- RABGAP1L (RAB GTPase activating protein 1 like)
- TMEM139 (transmembrane protein 139)
- CREB5 (cAMP responsive element binding protein 5)
- IGFBP6 (insulin like growth factor binding protein 6)
- DERPC (DERPC proline and glycine rich nuclear protein)
- LY6E (lymphocyte antigen 6 family member E)
- TIMP2 (TIMP metallopeptidase inhibitor 2)
- BAX (BCL2 associated X, apoptosis regulator)
- HSD17B7 (hydroxysteroid 17-beta dehydrogenase 7)
- DOK4 (docking protein 4)
- TADA3 (transcriptional adaptor 3)
- VAMP8 (vesicle associated membrane protein 8)
- MAPRE2 (microtubule associated protein RP/EB family member 2)
- AARS1 (alanyl-tRNA synthetase 1)
- SAA1 (serum amyloid A1)
- GDF15 (growth differentiation factor 15)
- RAB13 (RAB13, member RAS oncogene family)
- BLOC1S1 (biogenesis of lysosomal organelles complex 1 subunit 1)
- FTL (ferritin light chain)
- GGTLC3 (gamma-glutamyltransferase light chain family member 3)
- SLC35D2 (solute carrier family 35 member D2)
- COX8A (cytochrome c oxidase subunit 8A)
- IMPA2 (inositol monophosphatase 2)
- DDIT4 (DNA damage inducible transcript 4)
- IFITM3 (interferon induced transmembrane protein 3)
- ACTA2 (actin alpha 2, smooth muscle)
- PDZK1 (PDZ domain containing 1)
- PHGDH (phosphoglycerate dehydrogenase)
- CHTF8 (chromosome transmission fidelity factor 8)
- ANGEL2 (angel homolog 2)
- GGTLC1 (gamma-glutamyltransferase light chain 1)
- BLVRB (biliverdin reductase B)
- OASL (2'-5'-oligoadenylate synthetase like)
- CDA (cytidine deaminase)
- CYP51A1 (cytochrome P450 family 51 subfamily A member 1)
- CYRIA (CYFIP related Rac1 interactor A)
- METTL26 (methyltransferase like 26)
- GGT1 (gamma-glutamyltransferase 1)
- SUN3 (Sad1 and UNC84 domain containing 3)
- HSBP1L1 (heat shock factor binding protein 1 like 1)
- IFIT1B (interferon induced protein with tetratricopeptide repeats 1B)
- RBPMS (RNA binding protein, mRNA processing factor)
- POLD4 (DNA polymerase delta 4, accessory subunit)
- IRF9 (interferon regulatory factor 9)
- SPINT2 (serine peptidase inhibitor, Kunitz type 2)
- PLAC8 (placenta associated 8)
- IDH1 (isocitrate dehydrogenase (NADP(+)) 1)
- WBP2 (WW domain binding protein 2)
- GREM1 (gremlin 1, DAN family BMP antagonist)
- INSIG1 (insulin induced gene 1)
- DDX60 (DExD/H-box helicase 60)
- GPRC5C (G protein-coupled receptor class C group 5 member C)
- CITED2 (Cbp/p300 interacting transactivator with ED-rich tail 2)
- LGALS1 (galectin 1)
- TNFSF9 (TNF superfamily member 9)
- RPL13A (ribosomal protein L13a)
- IFI44 (interferon induced protein 44)
- DPM3 (dolichyl-phosphate mannosyltransferase subunit 3, regulatory)
- IFITM2 (interferon induced transmembrane protein 2)
- GGT3P (gamma-glutamyltransferase 3 pseudogene)
- BSCL2 (BSCL2 lipid droplet biogenesis associated, seipin)
- IFIT3 (interferon induced protein with tetratricopeptide repeats 3)
- CD70 (CD70 molecule)
- PDZK1P1 (PDZ domain containing 1 pseudogene 1)
- GGTLC2 (gamma-glutamyltransferase light chain 2)
- MAF1 (MAF1 negative regulator of RNA polymerase III)
- ECH1 (enoyl-CoA hydratase 1)
- GGT2P (gamma-glutamyltransferase 2, pseudogene)
- SCG5 (secretogranin V)

Study: PMC4102598
